microRNA set: ubiquitin activating enzyme activity (GO:0004839)
Species: Homo sapiens
Database: miEAA, GO Annotations indirect mature

microRNAs (56):
- hsa-let-7b-5p
- hsa-miR-103b
- hsa-miR-1229-3p
- hsa-miR-122b-3p
- hsa-miR-1272
- hsa-miR-129-1-3p
- hsa-miR-129-2-3p
- hsa-miR-1301-3p
- hsa-miR-151a-3p
- hsa-miR-17-3p
- hsa-miR-182-5p
- hsa-miR-203a-5p
- hsa-miR-21-3p
- hsa-miR-210-3p
- hsa-miR-222-3p
- hsa-miR-24-3p
- hsa-miR-26b-5p
- hsa-miR-27b-3p
- hsa-miR-299-5p
- hsa-miR-30a-5p
- hsa-miR-30b-5p
- hsa-miR-30c-5p
- hsa-miR-30d-5p
- hsa-miR-30e-5p
- hsa-miR-3126-5p
- hsa-miR-324-3p
- hsa-miR-324-5p
- hsa-miR-331-3p
- hsa-miR-3651
- hsa-miR-4266
- hsa-miR-4278
- hsa-miR-4510
- hsa-miR-4525
- hsa-miR-4687-5p
- hsa-miR-4695-5p
- hsa-miR-4716-3p
- hsa-miR-4779
- hsa-miR-5010-5p
- hsa-miR-5187-5p
- hsa-miR-6127
- hsa-miR-6129
- hsa-miR-6130
- hsa-miR-6133
- hsa-miR-615-3p
- hsa-miR-651-5p
- hsa-miR-6732-5p
- hsa-miR-6750-5p
- hsa-miR-6779-3p
- hsa-miR-6794-5p
- hsa-miR-6805-5p
- hsa-miR-6816-3p
- hsa-miR-6822-5p
- hsa-miR-6834-5p
- hsa-miR-6875-5p
- hsa-miR-744-5p
- hsa-miR-7976
